microRNA set: RP11-177A2.4
Species: Homo sapiens
Database: miEAA, NPInter mature

microRNAs (13):
hsa-miR-1266-5p, hsa-miR-1268a, hsa-miR-1268b, hsa-miR-200b-5p, hsa-miR-3127-3p, hsa-miR-3129-5p, hsa-miR-3180-3p, hsa-miR-3613-3p, hsa-miR-4667-3p, hsa-miR-514a-5p, hsa-miR-548v, hsa-miR-6512-3p, hsa-miR-665
